PFOCR Pathway Figure Associations 2023
Organism: Homo sapiens
Source: Harmonizome

PMC3205232__F1: DCP2, DCPS, NUDT16, RAI1
  A brief survey of mRNA surveillance (Pathway Figure Optical Character Recognition, )
PMC2919275__F2: CD28, CTLA4, MTOR, PTEN
  PD-1 Pathway in Tolerance and Autoimmunity (Pathway Figure Optical Character Recognition, )
PMC3062540__F7: SMAD2, SMAD3, SMAD4, SMAD7
  IL1B Induced Smad 7 Negatively Regulates Gastrin Expression. (Pathway Figure Optical Character Recognition, )
PMC114459__F1: IRF3, IRF9, STAT1, STAT2, TYK2
  Mechanisms of ISG induction (Pathway Figure Optical Character Recognition, )
PMC3156642__F1: SMAD2, SMAD3, SMAD4, SMAD7, TGFB1
  Crosstalk between the canonical and non-canonical transforming growth factor-beta1 (TGFB1) and myostatin pathways (Pathway Figure Optical Character Recognition, )
PMC2642591__F1: ADH4, ADH5, ALDH1A1, APC, CCR9, FOXP3
  Retinoic acid dependent regulation of immune responses by dendritic cells and macrophages (Pathway Figure Optical Character Recognition, )
PMC3135176__F2a: COL1A2, EGR1, ELK1, SMAD3, SMAD4
  Early growth response transcription factors: key mediators of fibrosis and novel targets for anti-fibrotic therapy (Pathway Figure Optical Character Recognition, )
PMC2423292__F6: DKK3, HES1, MSI1, NOTCH1, NUMB
  Musashi1 signaling in mammary progenitor cell proliferation (Pathway Figure Optical Character Recognition, )
PMC3151428__F3: HK2, PTEN, TIGAR
  Suppression of anaerobic metabolism by p53 is mediated through multiple pathways (Pathway Figure Optical Character Recognition, )
PMC3233056__F7: CIT, NTM, PTS
  Different expressed proteins indicated in glycolysis, TCA cycle, pentose phosphate pathway, nucleotide metabolism, amino acid metabolism, and cell wall development (Pathway Figure Optical Character Recognition, )
PMC1774081__F6: CCK, GIP, RAC1
  Math1 signalling pathway (Pathway Figure Optical Character Recognition, )
PMC2834542__F5: ATR, CRK, RHOA
  Actin cytoskeleton signaling pathway as represented by Ingenuity Pathway Analysis (Pathway Figure Optical Character Recognition, )
PMC2100434__F2: GHR, JAK2, SOCS2
  Growth hormone-mediated JAK/STAT signal transduction (Pathway Figure Optical Character Recognition, )
PMC2785495__F1: MRE11, RAD50, XRCC4
  Response of heterogeneous ribonuclear proteins (hnRNP) to ionizing radiation and their involvement in DNA damage repair (Pathway Figure Optical Character Recognition, )
PMC1905373__F7: C1S, C2, C3
  Mechanism of complement-dependent haemolysis via the lectin pathway: role of the complement regulatory proteins (Pathway Figure Optical Character Recognition, )
PMC1856765__F3: BAX, BID, FADD, FAS
  Apoptosis of T cells and the control of inflammatory bowel disease: therapeutic implications (Pathway Figure Optical Character Recognition, )
PMC2746948__F1: APAF1, BID, FADD, FAS
  Apoptosis pathway (Pathway Figure Optical Character Recognition, )
PMC1533821__F2: FADD, IRF3, NOD1
  Recognition of pathogens by cytosolic PRRs (Pathway Figure Optical Character Recognition, )
PMC3174390__F1: SMAD2, SMAD3, SMAD4, SMAD7, TGFB1
  TGFB/Smads and crosstalk pathways in renal fibrosis and inflammation (Pathway Figure Optical Character Recognition, )
PMC2536507__F2: IRF3, TRAF3, TRAF6
  Pathogen recognition systems (Pathway Figure Optical Character Recognition, )
PMC3180925__F1: APC, FAS, WNT5A
  Wnts signal through a "canonical" pathway involving Beta-catenin mediated transcriptional regulation (at left) and through "non-canonical" pathways involving calcium and Rac/JNK-mediated signaling (at right) (Pathway Figure Optical Character Recognition, )
PMC1785270__F6: CPT2, PANK1, PANK2, PANK3, PPAN
  A model illustrating the positive and negative regulation of PanK2 activity (Pathway Figure Optical Character Recognition, )
PMC321741__F1: IRF3, TLR3, TLR4
  Signaling pathways for TLR-3 and TLR-4 (Pathway Figure Optical Character Recognition, )
PMC2637179__F2: CUL7, GRB2, IGF1, IRS1, MTOR
  Role of IRS-1 in insulin and IGF-1 signaling (Pathway Figure Optical Character Recognition, )
PMC2527618__F4: DGKH, GSK3B, NXN, TCF7L1
  Graphic illustrating the roles of 8 genes implicated in the present study in lithium-sensitive signaling pathways (Pathway Figure Optical Character Recognition, )
PMC2801866__F1: PDK1, RAF1, SHB, SRC
  VEGF binding to VEGFR2 on endothelial cells activates its Tyr kinase activity and results in autophosphorylation of the receptor at several cytoplasmic sites (Pathway Figure Optical Character Recognition, )
PMC3028977__F6: CD36, FYN, LYN
  CD36 contributes to inflammation and impaired insulin signalling in adipocytes and macrophages (Pathway Figure Optical Character Recognition, )
PMC3190890__F7: ADAM17, CLDN7, EPCAM, PSEN2, SOX2
  The signaling pathway of EpCAM complex proteins in the regulation and enhancement of OSKM-mediated pluripotency reprogramming (Pathway Figure Optical Character Recognition, )
PMC2988877__F3: ATR, BLM, EXO1, PCNA
  The DNA Damage Response: Making it safe to play with knives (Pathway Figure Optical Character Recognition, )
PMC2724105__F2: AKT1, AKT2, INS, PDK1, PDK2, PTEN
  The postreceptor insulin signaling pathway and insulin-independent 5'-adenosine monophosphate kinase (AMPK) beginning from insulin binding to its receptor to GLUT4 translocation via vesicular trafficking (Pathway Figure Optical Character Recognition, )
